Organism: Mus musculus
Source: miEAA, miRWalk GO mature

microRNAs (31):
- mmu-miR-758-3p
- mmu-miR-9-5p
- mmu-miR-34b-5p
- mmu-miR-149-5p
- mmu-miR-301b-3p
- mmu-miR-136-5p
- mmu-miR-324-3p
- mmu-miR-140-5p
- mmu-miR-362-5p
- mmu-miR-7b-5p
- mmu-miR-425-5p
- mmu-miR-541-5p
- mmu-miR-122-5p
- mmu-miR-200b-3p
- mmu-miR-181a-5p
- mmu-miR-223-3p
- mmu-miR-340-5p
- mmu-miR-574-5p
- mmu-miR-124-3p
- mmu-miR-30e-5p
- mmu-miR-19b-3p
- mmu-miR-17-5p
- mmu-let-7b-5p
- mmu-miR-137-3p
- mmu-miR-15a-5p
- mmu-miR-24-3p
- mmu-miR-214-3p
- mmu-miR-26a-5p
- mmu-miR-297a-5p
- mmu-miR-204-5p
- mmu-miR-125b-5p

microRNA set: GO0005694 chromosome
